Relations of Homo sapiens LCNL1 in curated interaction databases, through Pathway Commons

LCNL1 interacts with AGTR1 (IntAct/BioGRID) [PMID 28298427]; OXTR (IntAct/BioGRID) [PMID 28298427].